Organism: Homo sapiens
Source: Enrichr library DepMap WG CRISPR Screens Sanger CellLines 2019
Set type: genes whose CRISPR knockout reduces the fitness of a cancer cell line
Resource: https://depmap.org/

Genes (447):
ANAPC15, MBTPS2, E4F1, DPAGT1, GOLT1B, RABGEF1, GAR1, EXOC2, POTED, SFTA2, ABRAXAS1, MAFG, TAFAZZIN, KPNA4, ZNF730, YY1, CCDC22, CENATAC, CENPQ, THAP11, CRIPTO, ITGAV, RGPD1, FIG4, ENO1,
FTSJ3, PDCD5, KAT5, TUBG2, WNK1, SLC25A38, TSEN54, CPSF4, LSM10, COG2, XRCC3, EAPP, LIMS4, DERL1, INTS5, VMA21, CDS2, DDX1, DDX11, SNRNP48, CCDC86, MOB4, H2AC11, GGT1, XRCC2,
TAPT1, GTF3C3, TUBA3D, IMPDH2, EEF2KMT, GAPDH, CEP192, NDUFAB1, NACA, GTF3C4, UXS1, MCTS1, CTU2, PTTG2, ORC3, KDM1A, TRAIP, GOLGA8M, FAM168A, RTRAF, VPS13D, MRPL51, KRTAP12-4, CFL1, PGAM1,
OXA1L, TIPRL, NOC4L, ARPC2, CCDC12, FUBP1, ZNF285, ZMAT5, GMNN, MIOS, DYNLL1, LIN54, ETFRF1, RAD9A, SIGLEC11, UROD, RICTOR, ALG5, CTAG1B, H2AC25, IDI1, IPO7, ZNF486, VHL, ITPK1,
TTC4, NHERF4, EXOC1, ZNHIT3, MLST8, CCNB1, HGS, ACTR1A, FDXR, PRP4K, PIK3C3, C19orf53, NOC3L, COMMD5, HSCB, TEN1, CRLS1, RAB10, KRTAP4-7, YME1L1, CCDC93, COMMD2, PEX6, CTDNEP1, COXFA4,
IMMT, GLMN, HYOU1, RTEL1, NSMCE4A, ERCC6-PGBD3, POLR2M, LPCAT3, ATP5MGL, H2AB1, IGF1R, COMMD3, DNAJB6, ESCO2, USP8, ZNF705D, DNMT1, MED16, SRPRB, CFAP20, STT3A, DROSHA, FXN, NFE2L3, PTPA,
WAC, GRAP, HNRNPM, TAMM41, AACS, MOCS3, PFDN5, DDX51, SMS, EIF4G2, ORC2, GTF3C5, NHLRC2, COMMD10, SKP2, H2BC5, KRT8, UBE2N, TIMM29, H2BC21, SPRR2G, SASS6, MMGT1, RER1, GTF2H3,
TFAM, NELFE, COPS3, IPO9, VBP1, SEC61B, H2BC17, FBXW7, ARHGAP11A, REV3L, BAP1, PLA2G10, MED29, ALG3, UBA6, DNLZ, NDC1, PLK2, TLK2, ICE2, CEP55, NAF1, HTRA2, RAB1A, RAB6A,
RRAGA, MED8, ZC3H13, TRAPPC13, NAA25, CHCHD3, AMY2A, HUWE1, CA5A, PDCD2, GET4, PRDM10, PTMA, LDLR, H2AC12, ASCC3, TPI1, UBIAD1, KANSL1, DNAJC11, HMGB3, SRSF6, GET3, KRT81, GTF2H4,
PEX13, KRTAP4-12, VPS29, PEX5, PPAN-P2RY11, SMARCA2, NAE1, EIF4G1, PTPMT1, WDR24, PIK3R4, OSTC, SMIM17, RNF103-CHMP3, TBP, TIMCC, PNMA6A, ELP5, FNTB, GTF2IRD2B, RPL10, ACTB, HUS1, MBTPS1, ATP5PO,
TSEN2, CAMLG, TRMT61A, XYLT2, KRT86, RNF168, MAU2, WASHC5, ZNF85, PKN2, COMMD4, TPRKB, ALG13, BTF3, VPS54, EEF1G, NDOR1, MIS18BP1, SOFU1, COP1, CDCA5, ORC5, DDA1, TKT, DNM1L,
DRD5, EXOSC10, NPC1, ATP6V0E1, MRPL17, DET1, ISY1-RAB43, CCAR1, COX19, PTDSS1, HNRNPA2B1, RPN1, LCE2B, MCIDAS, RAB1B, RNASEK, TYMS, SHQ1, FAR2, NOP2, TMEM242, PPRC1, VPS16, TRMT10C, MT1B,
TIMM22, OIP5, EAF1, TRMT6, CENPT, RRP36, KRTAP4-4, ACACA, NOP9, CCDC174, TELO2, TOMM70, ARHGAP11B, SVBP, ATP5PD, SNRPA, CHTF8, CDK4, RAD51B, PGK1, CAND1, FAM91A1, METAP2, CSK, ACTR3,
NUMA1, CUL1, RPN2, COG3, HSP90B1, STIL, WDR7, PPP1R15B, ZNF143, DDX3X, NUDCD3, ARFRP1, AMD1, SNRPC, DNAAF10, CUL2, DOHH, SUGT1, GNB1L, ZFX, GFER, RIC1, PMVK, ATL2, IER3IP1,
NANOGNB, RNF40, THG1L, PELO, ANKRD65, DEF8, SFR1, RAB7A, DIDO1, ZNF574, POLR1D, H2AC4, VPS37A, DHRSX, TAF3, PPIE, HSPD1, CNTNAP3B, RPIA, NAA30, IER5L, BUD13, SCGB1C1, NCOR1, H2AC7,
GEMIN2, CTU1, UVRAG, TYRO3, ZRANB2, GPHRA, AIFM1, PAF1, RAD51D, CTAGE9, GPI, FOXK1, RTCB, DHX33, VMA12, CD3D, ELP2, ZRSR2, CHD4, TIMM8A, ADAT3, ATP5F1B, AIRIM, CTC1, MED25,
NPC2, COG1, ATP5F1C, COG8, TAF2, CMTR1, NSMCE3, PRAC1, HEPN1, SFSWAP, LAGE3, NFYB, URM1, PTMS, RBM48, FAM86C1P, FOXM1, MAGED4, TMX2, RBSN, BOLA3, RGPD2, AQP7, MMS19, GET1,
SPRR1B, MNAT1, ZMAT2, VRK1, ZNF236, OSBP, RGP1, WDR55, STN1, UBE2S, PIGC, EIF4B, CIP2A, DPM1, UBC, UBA3, ZCRB1, MRE11, PARL, TAF5, MVD, METAP1

Gene list: NCI-H2023
